Set: TRIM24
Species: Homo sapiens
Database: Harmonizome dataset Pathway Commons Protein-Protein Interactions
Description: tripartite motif containing 24. The protein encoded by this gene mediates transcriptional control by interaction with the activation function 2 (AF2) region of several nuclear receptors, including the estrogen, retinoic acid, and vitamin D3 receptors. The protein localizes to nuclear bodies and is thought to associate with chromatin and heterochromatin-associated factors. The protein is a member of the tripartite motif (TRIM) family. The TRIM motif includes three zinc-binding domains - a RING, a B-box type 1 and a B-box type 2 - and a coiled-coil region. Two alternatively spliced transcript variants encoding different isoforms have been described for this gene. [provided by RefSeq, Jul 2008] (NCBI Entrez Gene Database, 8805)
Link: http://www.ncbi.nlm.nih.gov/gene/8805
Set type: interacting protein
Association: protein-protein associations from low-throughput or high-throughput protein-protein interaction data
Measurement: association by data aggregation

Genes (868):
ABCC5 ABI1 ABI2 ABR ACAD11 ACAP2 ACOT11 ACTB ACTN1 ACTN3 ACTN4 ACTR3 ADAM10 ADRM1 AGK AHNAK AIDA AKAP9 AKT1 AKT1S1 AKT2 AKT3 ANAPC5 ANKFY1 ANKRD11
ANXA1 ANXA11 ANXA2 ANXA3 ANXA4 ANXA5 ANXA6 ANXA7 ANXA9 AP1G1 AP1M2 AP2A1 AP2B1 AP3D1 AR ARAP1 ARCN1 ARF1 ARF4 ARG1 ARHGAP35 ARHGAP8 ARHGEF10L ARL1 ARL2
ARL6IP1 ARL8A ARPC2 ASAH1 ASB2 ASPSCR1 ATAD3C ATF4 ATG2A ATG5 ATG7 ATM ATP6V0C ATP6V0D1 ATP6V1A ATP6V1B2 ATP6V1C1 ATP6V1C2 ATP6V1D ATP6V1E1 ATP6V1G1 ATP6V1H AXL B2M BAIAP2
BAZ1A BAZ1B BCAP29 BCAP31 BCCIP BET1 BICD1 BIN1 BLOC1S5 BLOC1S6 BRCA1 BRD7 BRD8 BRK1 BTC BTK CAB39 CACYBP CADPS2 CALR CANX CASK CBX1 CBX3 CBX5
CBX8 CCAR1 CCDC106 CCDC50 CCND1 CD19 CD247 CD28 CD3G CD80 CD86 CDC16 CDC37 CDC42 CDC42BPB CDC5L CDIPT CDK1 CDK12 CDK4 CDK5 CENPV CFL1 CGN CHD3
CHD4 CHM CHMP1A CHMP1B CHMP2A CHMP5 CHP1 CISD2 CKAP5 CLASP2 CLCF1 CLTA CLTC CNN1 CNN2 CNPY3 COG3 COG4 COMMD3 COPB1 COPB2 COPE COPG1 COPG2 COPZ1
CPNE1 CPNE3 CPSF6 CPT1A CSNK1A1 CSNK2A2 CTNNB1 CTNND1 CTTN CWC15 CWC27 CYFIP2 DAP3 DCTN2 DCTN3 DDX39A DDX3X DDX41 DDX50 DGKK DGKQ DIAPH1 DIDO1 DLGAP4 DNM2
DNMBP DNTTIP1 DOCK1 DOCK5 DOCK6 DST DUSP3 DYNC1H1 DYNC1I2 DYNC1LI2 E2F1 ECSIT EDC4 EEF1A2 EGF EGFR EHD1 EHD4 EIF2B1 EIF2B2 EIF2B3 EIF2B4 EIF2B5 EIF2D ELMO3
EPB41L2 EPB41L5 EPHA2 EPS8 EPS8L2 EPS8L3 ERBB2 ERBB3 ERBB4 EREG ERGIC1 ERGIC3 ERLIN1 ERLIN2 ESR1 ESR2 EXOC1 EXOC2 EXOC3 EXOC4 EXOC5 EXOC6 EXOC7 EXOC8 EXOSC4
FAM120A FCGR1A FCGR2A FCGR3A FGD4 FGF1 FGF10 FGF16 FGF17 FGF18 FGF19 FGF2 FGF20 FGF22 FGF23 FGF3 FGF4 FGF5 FGF6 FGF7 FGF8 FGF9 FGFR1 FGFR2 FGFR3
FGFR4 FIP1L1 FLG FLNA FLNB FLNC FLOT1 FMR1 FNBP1L FOSL1 FRMPD3 FRS2 FTSJ3 FYN GAA GAB1 GAB2 GBF1 GDI2 GFAP GIGYF1 GIGYF2 GLYR1 GNA11 GNAI1
GNAI2 GNAI3 GNAS GNB1 GNB2 GNB3 GNB4 GNB5 GNG10 GNG11 GNG12 GNG13 GNG2 GNG3 GNG4 GNG5 GNG7 GNG8 GNGT1 GNGT2 GNL2 GNL3 GOLGA3 GOLGA4 GOLIM4
GOLPH3 GOPC GOSR1 GOSR2 GPRC5A GRAP2 GRB2 GRIPAP1 GSK3B GSN GSPT1 GTF2E1 GTF3C1 GTF3C4 GTF3C5 GTPBP4 H1-2 H3C2 H4C6 HBEGF HCFC1 HCFC2 HDAC1 HDAC2 HEATR4
HGS HLA-C HLA-E HNF4A HOOK1 HP1BP3 HR HSP90AA1 HSPA1B HSPA6 HSPA8 HTATSF1 HTT IGHG1 IGHG2 IGHG3 IGHG4 IGKC IGKV1-5 IGKV4-1 IGLC1 IGLC2 IGLC3 IGLC6 IL25
ILKAP IPCEF1 IQGAP1 IQGAP2 IQGAP3 IRS1 IRS2 IST1 ITK JAK1 KATNAL2 KDR KHDRBS1 KIF1A KIF20B KIF2A KIF4A KIF5B KIFC1 KIT KITLG KL KLB KLC1 KLC2
KLC4 KLRC2 KLRD1 KLRK1 KRI1 LAD1 LAMP1 LARP1 LAS1L LAT LAT2 LCK LCP2 LGMN LGR5 LIN7C LMO7 LONP1 LRCH4 LRP10 LRRC1 LRRC59 LYAR LYZ MAD2L1
MAP2K3 MAP2K4 MAPK1 MAPK14 MAPK3 MAPK7 MAPK8 MAPK8IP3 MAPKAPK3 MAPRE1 MARK2 MAX MCM2 MED1 MED12 MED13 MED14 MED16 MED17 MED23 MED24 MED27 MED30 MED4 MIDEAS
MOSPD2 MRPL44 MRPL45 MRPS15 MRPS17 MRPS2 MRPS21 MRPS22 MRPS27 MRPS31 MRPS35 MRPS5 MRPS6 MRPS9 MTA2 MTOR MVP MYBBP1A MYC MYH9 MYL6 MYLK2 MYO1C MYO3B MYO7B
MYOF NAPG NAT10 NBPF8 NCAPG NCBP1 NCKAP1 NCOA1 NCOA3 NCOR1 NFE2L2 NIBAN2 NONO NOP56 NR2F2 NR3C1 NR3C2 NRAS NRBP1 NRG1 NRG2 NRG3 NRG4 NRIP1 NSF
NSMCE3 NUDC NUP205 NUP50 OSBP OSBPL10 PABPC1L PABPC3 PABPC5 PBRM1 PDCD4 PDCD6 PDCD6IP PDGFA PDGFB PDGFRA PDGFRB PDPK1 PDS5A PDS5B PELP1 PES1 PGAM5 PGR PHB1
PHB2 PIK3AP1 PIK3C2B PIK3CA PIK3CB PIK3CD PIK3CG PIK3R1 PIK3R2 PIK3R3 PIK3R4 PIK3R5 PIK3R6 PIN1 PIP5K1A PIP5K1B PIP5K1C PITPNA PITPNB PKN2 PKP3 PLA2G4A PLA2G4B PLA2G7 PLCG1
PLCG2 PLEC PLEK2 PLEKHA2 PLEKHA5 PLEKHA7 PLEKHF2 PLEKHG3 PLEKHH1 PLIN3 PLS1 PML PPARG PPM1A PPP1CA PPP1CB PPP1R7 PPP1R9B PPP2CA PPP4R3A PPP5C PRAF2 PRDX3 PRDX4 PREPL
PRKAB1 PRKAG1 PRKAR2A PRKCD PRKDC PRKRA PROSER2 PRPF31 PRPH PRRC2C PSEN1 PSMD1 PTCD3 PTK2 PTP4A1 PTPN1 PTPN11 RAB10 RAB11B RAB13 RAB14 RAB17 RAB18 RAB19 RAB1A
RAB21 RAB23 RAB2A RAB33B RAB35 RAB3GAP1 RAB43 RAB5A RAB5B RAB5C RAB6A RAB7A RAB8A RAB9A RABAC1 RABEP1 RABL3 RABL6 RAC1 RACGAP1 RACK1 RALA RALB RALY RAN
RANBP1 RANBP17 RANGAP1 RAP1A RAP1GDS1 RAP2B RAPGEF4 RARA RASL11A RBM10 RBM14 RBM25 RBM43 RBM47 RBMXL2 RBX1 RHEB RHOA RHOT1 RHOT2 RIF1 RIMS1 RINT1 RMDN3 RMND1
RNF141 RNF181 RNF2 RPF2 RPL13AP3 RPL17 RPL18A RPL23 RPL23A RPL29 RPL32 RPL36 RPL36AL RPL3L RPL7 RPL7A RPLP0 RPLP0P6 RPS11 RPS13 RPS16 RPS18 RPS20 RPS24 RPS25
RPS26 RPS27L RPS3 RPS4X RPS4Y1 RPS6 RPS6KA5 RPS7 RPS9 RRAS2 RRBP1 RRP12 RSF1 RSU1 RTCB RTN3 RXRA SACM1L SAR1A SCAMP1 SCAMP2 SCAMP3 SCARB2 SCFD1 SCFD2
SCN1A SCP2 SDF4 SEC22B SEC23A SEC31A SEC61A1 SEC61B SEL1L SEPTIN10 SEPTIN11 SEPTIN14 SEPTIN2 SEPTIN7 SEPTIN8 SEPTIN9 SERBP1 SF1 SF3A1 SF3B1 SF3B2 SF3B3 SFT2D3 SGK3 SH2D2A
SHB SHC1 SIGMAR1 SIN3A SIPA1L2 SKP1 SLC25A33 SLC30A9 SLC7A6 SMAD2 SMAD4 SMARCA5 SMARCC2 SMC1A SMC2 SMC3 SMC4 SMN2 SMTN SNAP23 SND1 SNF8 SNPH SNRPA SNX1
SNX12 SNX13 SNX14 SNX2 SNX3 SNX4 SNX5 SOS1 SPECC1L SPRR1B SPTBN1 SRC SRSF2 SRSF5 SSR1 STAG1 STAM STAMBPL1 STARD10 STARD5 STAT1 STAT3 STAT6 STAU1 STEAP3
STOML2 STX12 STX16 STX17 STX18 STX3 STX4 STX5 STXBP2 STXBP3 SUMO1 SUMO2 SUMO3 SWAP70 SYK SYNE2 SYNGAP1 SYNJ2BP TAF1 TAF11 TAF15 TAF1B TAF1C TAF7 TAGLN2
TAP1 TAP2 TBC1D4 TCOF1 TEC TEX10 TFRC THOC6 THRA TJP1 TJP2 TLN1 TLN2 TM9SF1 TMED10 TNFAIP8 TOGARAM1 TOM1 TP53 TP53BP2 TPX2 TRAPPC3 TRAPPC4 TRAT1 TREM2
TRIM28 TRIM33 TRIM8 TRRAP TXK TXLNA TXLNG TYROBP UBC UBE2U UCHL3 UHRF1 ULK3 UNC93B1 URGCP USE1 USH1C USP8 USP9X UTP14A VAC14 VAMP3 VAMP7 VAMP8 VAPA
VAPB VASP VAV1 VAV2 VAV3 VDR VEGFA VIM VIPAS39 VPS16 VPS18 VPS25 VPS26A VPS28 VPS29 VPS33A VPS33B VPS35 VPS36 VPS37B VPS4A VPS4B VPS51 VTA1 VTI1A
WASF1 WASF2 WASF3 WASHC2A WASL WDR18 WDR62 XPO4 XPO7 XPOT ZC3HAV1 ZFPL1 ZFYVE1 ZNF10 ZNHIT3 ZW10 ZWILCH ZWINT
